Bronchiectasis
Homo sapiens, Enrichr library PheWeb 2019

Set type: genes mapped to variants associated with a trait
Resource: http://pheweb.sph.umich.edu/

Genes (20):
C20orf96, CDC42EP4, GNAL, IPMK, NRXN1, OR4A15, OR4A16, OR4A5, OR4C12, OR4C13, OR4C46, OR5J2, POM121L12, SDK2, TBC1D32, TRIM48, TSPAN7, TYW1, YWHAQ, ZNF33B
